Gene set: MCAS
Species: Homo sapiens
Database: Enrichr library DepMap CRISPR GeneDependency CellLines 2023
Set type: genes whose CRISPR knockout reduces the fitness of a cancer cell line
Resource: https://depmap.org/

Genes (442):
LRRC15, ABI1, WAC, PSMG1, MRPL23, RAB7A, NDUFA13, C10orf95, SRI, ARHGAP29, CDC25A, DICER1, UBC, C1D, RBM15, MIX23, RNF40, KLHL11, MPRIP, RAB35, RAB10, VPS36, WDR70, NDUFA6, RRN3,
WDR36, NDUFA9, TEAD1, VCF2, SSBP3, UBE2T, NXT1, TUBB4B, TAF1D, CHTOP, YIPF3, FLII, FARS2, ATMIN, LGALS9, SPRING1, SUMO2, RPL21, PDSS1, PTK2, PIK3R2, NDUFS2, EMC1, CWC25, CACYBP,
SMG1, PTPN1, ZNF217, XRCC2, PEX6, UBIAD1, LGALS9B, ADSS2, TRIM61, PNKP, KRTAP21-1, CTAGE9, OR4C46, ANKRD65, CMIP, HSBP1, IMPDH2, IRS2, COX11, ZC3H13, SDHB, PDCD6, FAF2, GOLGA8M, YWHAZ,
COA6, LCE1F, LSM14A, MEAF6, KAT7, RPL35A, HNRNPA1L2, NAA35, OR2L5, ZNF730, VTI1B, ARID4B, RSAD1, BLM, RPSA, PIK3CA, PYURF, RBM12, NUP188, CAND1, MRPS2, NSMCE1, SPINT1, OR4N2, APRT,
PDCL3, PRDX2, RABGEF1, OR6C6, DRAP1, ZNF468, PKN2, CXXC1, NFYA, CCDC74B, NCKAP1, CNOT11, SPPL3, RELA, SPRR1B, NDUFAF4, ZFP36L1, PIGH, CAMLG, ACSL4, CA5A, UBE2H, MRPS35, JAZF1, MAPK1,
HTT, NDUFS7, CACNB3, IFNA21, CCDC144A, EXOC8, DCTN1, ZNF789, MED7, PSAT1, TXNDC9, AURKAIP1, NACC1, HUS1, SPTSSA, GPAT2, FCGR1A, DNAJC30, TGIF1, DDN, ACOX1, RPL36A, EIF2AK4, SHMT1, NAMPT,
NDUFB1, NSMCE2, SLC25A38, BRD1, KIF14, SCYL1, GRK2, STAMBP, CUL2, BRI3, ST3GAL1, EAF1, GOLGA6B, ALX3, ATP5MC1, ANKRD49, VDAC3, TSC1, ITGA3, ACSL3, WASHC2C, METTL15, RABIF, KRAS, H2BC3,
DUXA, LIAS, ATP5MG, ADAT3, KRTAP4-9, PC, WDR73, LCE2C, GNB1, GGT1, RMI2, RNF123, KRTAP10-9, SREBF1, DNAJB12, DPY30, PARD3, ARHGEF7, HSD17B4, PEX13, PEX10, RPL6, STXBP3, CTNNA1, SLC38A2,
CEP131, KRTAP5-3, PTBP1, QRSL1, BIRC6, GOLGA8N, CRYGD, EHBP1L1, TADA2A, GSDMA, CC2D1B, NCOA4, SEPHS2, COIL, SPATA31A7, CHTF8, RPL23A, EEF1A1, HSD3B1, AGAP2, DOCK5, PCM1, SLC4A7, RPS2, RPL7L1,
GMNN, ATXN10, GOT2, VPS53, HAPSTR1, SPAG5, ENSA, TSPYL5, RAB6A, FANCI, CREB1, CYFIP1, JUNB, FOXM1, WASF2, BTAF1, PEX5, ORC3, ARPC2, MYBL2, MARCHF5, NMNAT1, TSGA10IP, SFTA2, ZFX,
CNOT9, SOCS5, PBX2, ANTXRL, GCN1, VCL, FRG2C, H3-4, RFWD3, NUTM2A, SLC4A5, MRPL28, SINHCAF, CAD, MBTPS2, PI4KB, FOXO3, SLC3A2, BRK1, PRKCI, LARS2, CYB5B, EPOP, COQ2, TBL1XR1,
PRKCZ, VPS52, CTNNB1, TLN1, OR1E2, C17orf58, GRAP, CIT, NDUFA8, CTNND1, NACA2, POC1A, AHCYL1, RRAGC, MAEA, HAPLN2, KIFBP, CDC42SE1, CDH1, TJP1, FANCD2, SPRR1A, TSC2, GGNBP2, BRAT1,
NFRKB, VPS16, NME2, GPIHBP1, GOLGA6D, EIF1AY, SCG5, PRDM10, ASPM, MRPS27, NISCH, ZFC3H1, CEPT1, PLEKHM1, ARF1, ALG10B, CPNE7, ABCD1, IDH3A, H2AC7, TOX4, PPP6R3, ELMO3, SMPD4, CD151,
VEZF1, PAK2, ZNF658, AK2, SLC29A2, LCE1B, INTS4, STX4, LAMTOR4, RPS10, SPAG9, RGP1, FAAP20, LIN54, MBTD1, GOLGA8R, CSDE1, FBLIM1, BNIP2, VPS54, NSUN5, MCMBP, NDUFB8, TBC1D10C, NDUFB6,
CNIH4, POGZ, NDUFB4, IFITM2, EDC4, RPL13A, C16orf86, WDR48, LRRC37B, RRAGA, MRE11, GFM1, EGFR, NDUFA2, KIAA1143, PEX14, UBE2G2, WDR26, CHTF18, KRT8, MAP3K11, PIK3R4, F11R, OLA1, PDCD5,
YTHDF2, OR4D9, BRAP, ABHD11, ATP2B1, TIPARP, INS, CEBPB, PARS2, OR7G2, MZT2A, COASY, WWTR1, C18ORF21, TRAF2, FCHO2, SDHAF2, KLF16, ABHD17A, KXD1, SNRPD3, TYW1B, COX5B, COX6B1, EIF4H,
PARD6B, KEAP1, ITGB1, OGA, ILK, TBC1D28, CCDC43, NDUFS1, MUC20, PTTG1, PFDN4, DNAJA1, RPL15, TSC22D2, LYSET, NPM1, MRPS7, UBE2Z, BAP1, HNRNPF, NDUFAF3, GATAD2A, COX4I1, GOLGA6L6, FOSL1,
PRRC2A, AQP7, UBA6, CNN2, SLC7A5, POT1, TMEM230, PEX1, POM121, AMY2A, UBE2V1, EIF4EBP1, LRRC37A2, MARK2, SOX9, EFR3A, KRTAP5-1
